Gene set: GOMF_EXTRACELLULAR_MATRIX_BINDING
Species: Homo sapiens
Database: MSigDB 2026.2.Hs, GO molecular function
Description: extracellular matrix binding
Exact source: GO:0050840

Members (61):
- ACHE (acetylcholinesterase (Yt blood group))
- ADAM9 (ADAM metallopeptidase domain 9)
- ADAMTS15 (ADAM metallopeptidase with thrombospondin type 1 motif 15)
- ADAMTS5 (ADAM metallopeptidase with thrombospondin type 1 motif 5)
- ADAMTSL2 (ADAMTS like 2)
- ADAMTSL5 (ADAMTS like 5)
- ADGRG1 (adhesion G protein-coupled receptor G1)
- ADGRG6 (adhesion G protein-coupled receptor G6)
- AGRN (agrin)
- AMBP (alpha-1-microglobulin/bikunin precursor)
- BCAM (basal cell adhesion molecule (Lutheran blood group))
- BGN (biglycan)
- CCN1 (cellular communication network factor 1)
- CD248 (CD248 molecule)
- CHADL (chondroadherin like)
- CLEC14A (C-type lectin domain containing 14A)
- COL11A1 (collagen type XI alpha 1 chain)
- CTSS (cathepsin S)
- DAG1 (dystroglycan 1)
- DCN (decorin)
- DMP1 (dentin matrix acidic phosphoprotein 1)
- ELN (elastin)
- FBLN2 (fibulin 2)
- GPC1 (glypican 1)
- ITGA2 (integrin subunit alpha 2)
- ITGA2B (integrin subunit alpha 2b)
- ITGAV (integrin subunit alpha V)
- ITGB1 (integrin subunit beta 1)
- ITGB3 (integrin subunit beta 3)
- LACRT (lacritin)
- LGALS1 (galectin 1)
- LGALS3 (galectin 3)
- LRRC15 (leucine rich repeat containing 15)
- LTBP1 (latent transforming growth factor beta binding protein 1)
- LTBP2 (latent transforming growth factor beta binding protein 2)
- LYPD3 (LY6/PLAUR domain containing 3)
- MFAP5 (microfibril associated protein 5)
- NID1 (nidogen 1)
- OLFML2A (olfactomedin like 2A)
- OLFML2B (olfactomedin like 2B)
- PLEKHA2 (pleckstrin homology domain containing A2)
- POLR2A (RNA polymerase II subunit A)
- PXDN (peroxidasin)
- RPSA (ribosomal protein SA)
- RPSA2 (ribosomal protein SA 2)
- SHH (sonic hedgehog signaling molecule)
- SLIT2 (slit guidance ligand 2)
- SMOC1 (SPARC related modular calcium binding 1)
- SMOC2 (SPARC related modular calcium binding 2)
- SPARC (secreted protein acidic and cysteine rich)
- SPOCK2 (SPARC (osteonectin), cwcv and kazal like domains proteoglycan 2)
- SPP1 (secreted phosphoprotein 1)
- SSC5D (scavenger receptor cysteine rich family member with 5 domains)
- TGFBI (transforming growth factor beta induced)
- THBS1 (thrombospondin 1)
- THSD1 (thrombospondin type 1 domain containing 1)
- TINAGL1 (tubulointerstitial nephritis antigen like 1)
- TNXB (tenascin XB)
- VEGFA (vascular endothelial growth factor A)
- VTN (vitronectin)
- VWA1 (von Willebrand factor A domain containing 1)
